# ZNF780B (zinc finger protein 780B)

Organism: Homo sapiens
Source: ChEA3 tissue library, adipose
Content: genes co-expressed with the factor in samples of this tissue

Co-expressed genes (300):
TTC21B, ZNF292, KANSL1L, ZNF708, NPAT, MCM9, BRWD1, ZNF780A, ZNF451, ZNF626, ZNF347, ZNF431, XRN1, SPG11, ATM, ATG2B, ANKRD26, SCAF11, PUS7L, ZNF776, GTPBP10, VPS13A, MKLN1, CLASP2, TOGARAM1,
ZNF611, SETX, BDP1, RIF1, ZNF141, ZNF280D, PHF20L1, ZNF225, GPATCH2L, TRPM7, THAP6, SCAI, ZNF549, MCPH1, ERCC6L2, PRDM5, USP45, ZNF808, ZNF264, ZNF250, CTD-2245F17.3, SMAD2, PPIP5K2, TMEM161B, NRDE2,
VPS13C, POLK, ZNF197, PHF3, BLTP1, ZNF714, KIAA0586, DDHD1, DDX6, ZNF737, ZNF621, ZFP14, CPLANE1, PCM1, CEP350, SHPRH, ELK4, ZNF283, ATAD2B, PIKFYVE, ZNF587, INO80D, GIGYF2, CAPS2, FANCM,
DMXL1, TASOR, N4BP2L2, DZIP3, PFN1P2, MLH3, ABRAXAS1, UBR5, ZNF417, ZNF529, ZNF555, ZNF619, AVL9, BRAF, SPICE1, ZBTB44, SBNO1, ZNF841, CCDC171, ZNF81, EFHC1, N4BP2, TUT4, ATF7IP, NSD3,
EFCAB13, ZBTB37, ZNF782, MDM4, CHD9, AKAP11, KIDINS220, LRIG2, B4GALNT2, PLEKHA5, ZNF765, RBMS3, ZNF623, ARHGAP5, ZNF429, ZNF236, FRYL, USF3, MAP3K2, ZNF675, BRWD3, PTAR1, TYW5, EDRF1, PPP6R3,
KDM5A, ANGEL2, TMEM106B, RELCH, ALPK1, HELZ, ZC3H14, DICER1, TRIP11, ACAP2, BAZ2B, PHC3, QSER1, ZNF493, AKAP9, SPEF2, TSEN2, HERC1, SMG1, MON2, MPHOSPH9, TMED8, ZNF587B, WASHC4, DCP2,
CLOCK, SCLT1, RAB3GAP2, GCC2, DIAPH2, TBL1XR1, ZNF486, EPC1, DENND4C, CRYBG3, AGO3, ATL3, PCNX1, MIA3, NF1, ZNF470, MED13, CFAP69, BIRC6, DNAJC16, USP25, LYST, UBR3, ALMS1, SLC30A4,
ZNF136, UBR2, ZNF773, ZDBF2, VCPIP1, KLHL28, ALG11, CHD6, SCAPER, PLCB1, RB1CC1, MED17, TRMT10B, RP11-646I6.3, LTN1, PIK3C2A, TMEM67, SBF2, ZDHHC21, ZNF791, MTAP, PGGT1B, WHAMMP3, ZMYM4, ZNF814,
BRD10, KDM4C, ICE1, MDN1, TPR, FMO5, CTD-2554C21.2, RBAK, FBXO38, GOLGA4, SENP6, ZNF701, GOLGB1, ZNF644, ZC3H6, PAXIP1, ZNF91, ZBTB10, ZFYVE16, SECISBP2, CSPP1, ATRX, ZNF107, RNF217, RAPGEF6,
CNTRL, ZSCAN30, ZNF354C, ZNF471, USP34, FGD4, DGKH, CEP78, ZBTB11, KRIT1, PEX1, AMN1, ZZZ3, FNIP1, APLF, THUMPD1, ASH1L, MED13L, CEP83, GPR155, ZNF41, HCFC2, SCAND2P, JMY, MTPAP,
ZNF585B, MPV17L, INTS2, SLK, TTF2, REST, SDCCAG8, UBE3A, ZMYM6, KCNV1, MAPKAPK5, UBN2, DNAJC24, CCDC66, ZNF680, RP11-1023L17.1, KLHL24, CEP162, PAPOLG, ZFYVE26, ZMYM1, ZBTB24, BTBD8, ZNF235, MCC,
ZNF484, ZNF667, TRAF6, WDFY3, ZNF606, ZNF573, ZNF736, PHACTR2, GCFC2, UBE4A, RABGAP1L, SYNRG, SGK3, LCORL, ZNF75D, XPO4, ZNF595, TTC3, PDS5A, KIAA0825, RSF1, ZNF846, ZNF552, ZNF655, ZNF790
